# LINC02352

Organism: Homo sapiens
Source: Enrichr library lncHUB lncRNA Co-Expression
Set type: genes whose expression correlates most with the named gene across public RNA-seq samples
Resource: https://amp.pharm.mssm.edu/lnchub/

Genes (100):
- ABHD14A (abhydrolase domain containing 14A)
- ACYP2 (acylphosphatase 2)
- APBB3 (amyloid beta precursor protein binding family B member 3)
- APLP1 (amyloid beta precursor like protein 1)
- ARIH2OS (ARIH2 opposite strand lncRNA)
- ATP6V0E2 (ATPase H+ transporting V0 subunit e2)
- B4GAT1 (beta-1,4-glucuronyltransferase 1)
- BEX1 (brain expressed X-linked 1)
- BRICD5 (BRICHOS domain containing 5)
- C16orf86 (chromosome 16 open reading frame 86)
- CAMK2B (calcium/calmodulin dependent protein kinase II beta)
- CCDC106 (coiled-coil domain containing 106)
- CELF3 (CUGBP Elav-like family member 3)
- CELF6 (CUGBP Elav-like family member 6)
- CFAP410 (cilia and flagella associated protein 410)
- CIRBP (cold inducible RNA binding protein)
- CLDND2 (claudin domain containing 2)
- COA5 (cytochrome c oxidase assembly factor 5)
- DMRTC1 (DMRT like family C1)
- DMRTC1B (DMRT like family C1B)
- DUSP26 (dual specificity phosphatase 26)
- DUSP28 (dual specificity phosphatase 28)
- EID2B (EP300 interacting inhibitor of differentiation 2B)
- FAM228B (family with sequence similarity 228 member B)
- FBLL1 (fibrillarin like rRNA 2'-O-methyltransferase 1)
- FBXL15 (F-box and leucine rich repeat protein 15)
- FBXL9P (F-box and leucine rich repeat protein 9, pseudogene)
- FBXO44 (F-box protein 44)
- FIMP1 (fertilization-influencing membrane protein 1)
- FMC1 (formation of mitochondrial complex V assembly factor 1)
- FRA10AC1 (FRA10A associated CGG repeat 1)
- GPR162 (G protein-coupled receptor 162)
- GRIK5 (glutamate ionotropic receptor kainate type subunit 5)
- HABP4 (hyaluronan binding protein 4)
- HSD11B1L (hydroxysteroid 11-beta dehydrogenase 1 like)
- ICA1L (islet cell autoantigen 1 like)
- IDNK (IDNK gluconokinase)
- IFT27 (intraflagellar transport 27)
- JPH4 (junctophilin 4)
- LIN7B (lin-7 cell polarity scaffold B)
- LRRC24 (leucine rich repeat containing 24)
- LUC7L (LUC7 like)
- MAN2C1 (mannosidase alpha class 2C member 1)
- MAP3K12 (mitogen-activated protein kinase kinase kinase 12)
- MAP6 (microtubule associated protein 6)
- MAPRE3 (microtubule associated protein RP/EB family member 3)
- MAST1 (microtubule associated serine/threonine kinase 1)
- MORN4 (MORN repeat containing 4)
- NAP1L5 (nucleosome assembly protein 1 like 5)
- NAT14 (N-acetyltransferase 14 (putative))
- NDUFB8 (NADH:ubiquinone oxidoreductase subunit B8)
- NEIL1 (nei like DNA glycosylase 1)
- NICN1 (nicolin 1, tubulin polyglutamylase complex subunit)
- NLRP1 (NLR family pyrin domain containing 1)
- NPIPA2 (nuclear pore complex interacting protein family member A2)
- NPIPA3 (nuclear pore complex interacting protein family member A3)
- NPIPA5 (nuclear pore complex interacting protein family member A5)
- NPIPA7 (nuclear pore complex interacting protein family member A7)
- NPIPA8 (nuclear pore complex interacting protein family member A8)
- NPIPA9 (nuclear pore complex interacting protein family member A9)
- NYAP1 (neuronal tyrosine phosphorylated phosphoinositide-3-kinase adaptor 1)
- PCBP3 (poly(rC) binding protein 3)
- PDZD7 (PDZ domain containing 7)
- PPP1R3E (protein phosphatase 1 regulatory subunit 3E)
- PPP1R3F (protein phosphatase 1 regulatory subunit 3F)
- REEP2 (receptor accessory protein 2)
- RGS11 (regulator of G protein signaling 11)
- RIPPLY2 (ripply transcriptional repressor 2)
- RNASEH2C (ribonuclease H2 subunit C)
- RNF208 (ring finger protein 208)
- RPS6KL1 (ribosomal protein S6 kinase like 1)
- RUFY3 (RUN and FYVE domain containing 3)
- RUNDC3A (RUN domain containing 3A)
- SAPCD1 (suppressor APC domain containing 1)
- SERP2 (stress associated endoplasmic reticulum protein family member 2)
- SHC2 (SHC adaptor protein 2)
- SHF (Src homology 2 domain containing F)
- SLC22A17 (solute carrier family 22 member 17)
- SMDT1 (single-pass membrane protein with aspartate rich tail 1)
- SMIM11 (small integral membrane protein 11)
- SMIM11B
- SMIM29 (small integral membrane protein 29)
- SNRNP35 (small nuclear ribonucleoprotein U11/U12 subunit 35)
- SPRN (shadow of prion protein)
- TCEA2 (transcription elongation factor A2)
- TERF2IP (TERF2 interacting protein)
- TMEM175 (transmembrane protein 175)
- TMEM42 (transmembrane protein 42)
- TMIE (transmembrane inner ear)
- TRAPPC12 (trafficking protein particle complex subunit 12)
- TSTD2 (thiosulfate sulfurtransferase like domain containing 2)
- TZMP1 (transition zone microprotein 1)
- U2AF1L4 (U2 small nuclear RNA auxiliary factor 1 like 4)
- UCK1 (uridine-cytidine kinase 1)
- VAMP2 (vesicle associated membrane protein 2)
- YPEL1 (yippee like 1)
- YPEL4 (yippee like 4)
- ZBED11 (zinc finger BED-type containing 11)
- ZNF540 (zinc finger protein 540)
- ZNF821 (zinc finger protein 821)
